Gene list: ellagic acid CTD 00005891
Species: Homo sapiens
Database: Enrichr library DSigDB
Set type: genes related to a drug: targets, kinase assay hits, perturbation signatures and literature links
Resource: http://tanlab.ucdenver.edu/DSigDB/DSigDBv1.0/

Genes (146):
- ABL1 (ABL proto-oncogene 1, non-receptor tyrosine kinase)
- ACP3 (acid phosphatase 3)
- ALB (albumin)
- APAF1 (apoptotic peptidase activating factor 1)
- APEX1 (apurinic/apyrimidinic endodeoxyribonuclease 1)
- APOBEC3G (apolipoprotein B mRNA editing enzyme catalytic subunit 3G)
- ASCL1 (achaete-scute family bHLH transcription factor 1)
- ASNS (asparagine synthetase (glutamine-hydrolyzing))
- ATF3 (activating transcription factor 3)
- ATG5 (autophagy related 5)
- BAZ2B (bromodomain adjacent to zinc finger domain 2B)
- BCL2 (BCL2 apoptosis regulator)
- BCL2L1 (BCL2 like 1)
- BLM (BLM RecQ like helicase)
- BMP6 (bone morphogenetic protein 6)
- BRF1 (BRF1 general transcription factor IIIB subunit)
- CALR (calreticulin)
- CASP3 (caspase 3)
- CBFB (core-binding factor subunit beta)
- CCL2 (C-C motif chemokine ligand 2)
- CD14 (CD14 molecule)
- CTDSP1 (CTD small phosphatase 1)
- CXCL8 (C-X-C motif chemokine ligand 8)
- CYP1A1 (cytochrome P450 family 1 subfamily A member 1)
- CYP1A2 (cytochrome P450 family 1 subfamily A member 2)
- CYP2C19 (cytochrome P450 family 2 subfamily C member 19)
- DAXX (death domain associated protein)
- DFFA (DNA fragmentation factor subunit alpha)
- DLD (dihydrolipoamide dehydrogenase)
- DNMT1 (DNA methyltransferase 1)
- E4F1 (E4F transcription factor 1)
- EGR3 (early growth response 3)
- EHMT2 (euchromatic histone lysine methyltransferase 2)
- EIF4G1 (eukaryotic translation initiation factor 4 gamma 1)
- EP300 (EP300 lysine acetyltransferase)
- EPS15 (epidermal growth factor receptor pathway substrate 15)
- ESR1 (estrogen receptor 1)
- ESR2 (estrogen receptor 2)
- EZH1 (enhancer of zeste 1 polycomb repressive complex 2 subunit)
- F12 (coagulation factor XII)
- FASN (fatty acid synthase)
- FEN1 (flap structure-specific endonuclease 1)
- FGFR1 (fibroblast growth factor receptor 1)
- FLNA (filamin A)
- GAPDH (glyceraldehyde-3-phosphate dehydrogenase)
- GLS (glutaminase)
- GNAI1 (G protein subunit alpha i1)
- GNAO1 (G protein subunit alpha o1)
- GPLD1 (glycosylphosphatidylinositol specific phospholipase D1)
- GRK2 (G protein-coupled receptor kinase 2)
- GSTA4 (glutathione S-transferase alpha 4)
- GSTO1 (glutathione S-transferase omega 1)
- GTF2E2 (general transcription factor IIE subunit 2)
- GTF2H4 (general transcription factor IIH subunit 4)
- HBB (hemoglobin subunit beta)
- HIF1A (hypoxia inducible factor 1 subunit alpha)
- HKDC1 (hexokinase domain containing 1)
- HMOX1 (heme oxygenase 1)
- HPGD (15-hydroxyprostaglandin dehydrogenase)
- HSD17B10 (hydroxysteroid 17-beta dehydrogenase 10)
- HSPA1A (heat shock protein family A (Hsp70) member 1A)
- HSPA1B (heat shock protein family A (Hsp70) member 1B)
- HSPA8 (heat shock protein family A (Hsp70) member 8)
- IER2 (immediate early response 2)
- IGFBP2 (insulin like growth factor binding protein 2)
- IGFBP4 (insulin like growth factor binding protein 4)
- IL1B (interleukin 1 beta)
- IL1R1 (interleukin 1 receptor type 1)
- INPP5D (inositol polyphosphate-5-phosphatase D)
- IQGAP2 (IQ motif containing GTPase activating protein 2)
- IRF9 (interferon regulatory factor 9)
- JUN (Jun proto-oncogene, AP-1 transcription factor subunit)
- KDM4A (lysine demethylase 4A)
- KDM4E (lysine demethylase 4E)
- KLK3 (kallikrein related peptidase 3)
- LITAF (lipopolysaccharide induced TNF factor)
- MAP1A (microtubule associated protein 1A)
- MAP3K1 (mitogen-activated protein kinase kinase kinase 1)
- MAPK1 (mitogen-activated protein kinase 1)
- MAPK11 (mitogen-activated protein kinase 11)
- MAPT (microtubule associated protein tau)
- MCL1 (MCL1 apoptosis regulator, BCL2 family member)
- MMD (monocyte to macrophage differentiation associated)
- MMP2 (matrix metallopeptidase 2)
- MPI (mannose phosphate isomerase)
- NFE2L2 (NFE2 like bZIP transcription factor 2)
- NFKB2 (nuclear factor kappa B subunit 2)
- NNAT (neuronatin)
- NOP56 (NOP56 ribonucleoprotein)
- NPAS2 (neuronal PAS domain protein 2)
- NR1I3 (nuclear receptor subfamily 1 group I member 3)
- NR2E3 (nuclear receptor subfamily 2 group E member 3)
- PAFAH1B2 (platelet activating factor acetylhydrolase 1b catalytic subunit 2)
- PAFAH1B3 (platelet activating factor acetylhydrolase 1b catalytic subunit 3)
- PAFAH2 (platelet activating factor acetylhydrolase 2)
- PARG (poly(ADP-ribose) glycohydrolase)
- PLA2G2A (phospholipase A2 group IIA)
- PLA2G7 (phospholipase A2 group VII)
- PLK1 (polo like kinase 1)
- PLP2 (proteolipid protein 2)
- PML (PML nuclear body scaffold)
- POLB (DNA polymerase beta)
- POLH (DNA polymerase eta)
- POLI (DNA polymerase iota)
- POLK (DNA polymerase kappa)
- PPARD (peroxisome proliferator activated receptor delta)
- PPARG (peroxisome proliferator activated receptor gamma)
- PPP1CA (protein phosphatase 1 catalytic subunit alpha)
- PREPL (prolyl endopeptidase like)
- PRKG1 (protein kinase cGMP-dependent 1)
- PTN (pleiotrophin)
- PTPN5 (protein tyrosine phosphatase non-receptor type 5)
- PTPRN2 (protein tyrosine phosphatase receptor type N2)
- RAN (RAN, member RAS oncogene family)
- RECK (reversion inducing cysteine rich protein with kazal motifs)
- RECQL (RecQ like helicase)
- RELA (RELA proto-oncogene, NF-kB subunit)
- RGS12 (regulator of G protein signaling 12)
- RGS5 (regulator of G protein signaling 5)
- RGS7 (regulator of G protein signaling 7)
- RGS8 (regulator of G protein signaling 8)
- RIN1 (Ras and Rab interactor 1)
- RUNX1 (RUNX family transcription factor 1)
- SCD (stearoyl-CoA desaturase)
- SEPTIN2 (septin 2)
- SIX1 (SIX homeobox 1)
- SMAD3 (SMAD family member 3)
- SOD3 (superoxide dismutase 3)
- STAT3 (signal transducer and activator of transcription 3)
- SUMO1 (small ubiquitin like modifier 1)
- TAF1C (TATA-box binding protein associated factor, RNA polymerase I subunit C)
- TCF12 (transcription factor 12)
- TDP1 (tyrosyl-DNA phosphodiesterase 1)
- TERT (telomerase reverse transcriptase)
- TFAM (transcription factor A, mitochondrial)
- TGFB1 (transforming growth factor beta 1)
- TNNC1 (troponin C1, slow skeletal and cardiac type)
- TNNI3 (troponin I3, cardiac type)
- TNNT2 (troponin T2, cardiac type)
- UGP2 (UDP-glucose pyrophosphorylase 2)
- USP2 (ubiquitin specific peptidase 2)
- USP4 (ubiquitin specific peptidase 4)
- VDR (vitamin D receptor)
- WARS1 (tryptophanyl-tRNA synthetase 1)
- ZBTB16 (zinc finger and BTB domain containing 16)
- ZMYM2 (zinc finger MYM-type containing 2)
